Organism: Homo sapiens
Source: Harmonizome dataset GO Molecular Function Annotations 2015
Set type: molecular function

Genes (35):
AUH, CARHSP1, CIRBP, CPEB1, CPEB2, CPEB3, CPSF1, CRYZ, DAZL, ELAVL1, ELAVL2, ELAVL4, FXR1, HNRNPC, IGF2BP1, IGF2BP2, IGF2BP3, LARP1, PARN, RBM24, RBM4, RBMS3, RC3H1, RNF20, RNF40,
RNPS1, SECISBP2, SERBP1, TARDBP, TUT1, YBX2, YBX3, ZFP36, ZFP36L2, ZNF385A

Set: mrna 3'-utr binding
Interacting selectively and non-covalently with the 3' untranslated region of an mRNA molecule. (Gene Ontology, GO_0003730)
Link: http://amigo.geneontology.org/amigo/term/GO:0003730
